# opercle

Organism: Danio rerio
Source: ZFIN single-gene phenotypes, by affected structure or process
Aspect: zebrafish anatomy

Dermal bone that articulates anteriorly with the hyomandibula. The opercle is paired and typically the largest bone of the opercular series.  It is derived from the neural crest and is located in 2nd pharyngeal arch.

Genes whose perturbation gives this phenotype (62):
- rfc2 (replication factor C (activator 1) 2): (morphology) rfc2<ck179a/ck179a> ZDB-PUB-241008-4
- ihha (Indian hedgehog signaling molecule a): (dorsal-ventral axis decreased length) ihha<hu2131/hu2131> ZDB-PUB-120529-44; (antero-ventral margin has fewer parts of type osteoblast) ihha<hu2131/hu2131>; b1212Tg ZDB-PUB-120529-44; (antero-ventral margin has fewer parts of type bone tissue) ihha<hu2131/hu2131>; b1212Tg ZDB-PUB-120529-44; 8 more
- unm_t31535: (shape) unm_t31535<t31535> (TU) ZDB-PUB-060606-1
- b3gat3 (beta-1,3-glucuronyltransferase 3 (glucuronosyltransferase I)): (decreased size) b3gat3<hi307Tg/hi307Tg> ZDB-PUB-110110-31; (malformed) b3gat3<hi307Tg/hi307Tg> ZDB-PUB-110110-31
- unm_t30619: (decreased size) unm_t30619<t30619> (TU) ZDB-PUB-060606-1
- col11a2 (collagen, type XI, alpha 2): (inflexible) col11a2<sa18324/sa18324> ZDB-PUB-180927-4
- fgfr3 (fibroblast growth factor receptor 3): (poorly ossified) fgfr3<zf3388/zf3388> (AB) ZDB-PUB-200710-20; (intramembranous ossification delayed) fgfr3<zf3389/zf3389> (AB) ZDB-PUB-200710-20; (poorly ossified) fgfr3<zf3389/zf3389> (AB) ZDB-PUB-200710-20; 1 more
- unm_t30364: (size) unm_t30364<t30364> (TU) ZDB-PUB-060606-1
- unm_t30734: (decreased thickness) unm_t30734<t30734> (TU) ZDB-PUB-060606-1
- mef2ca (myocyte enhancer factor 2ca): (increased size) mef2ca<b1086/b1086>; b1212Tg; pd52Tg ZDB-PUB-161030-16; (mislocalised) mef2ca<b1086/b1086> ZDB-PUB-191204-12; (increased size) mef2ca<b1086/b1086>; b1212Tg ZDB-PUB-161030-16; 6 more
- ext2 (exostosin glycosyltransferase 2): (decreased size) ext2<to273b/to273b> ZDB-PUB-110110-31; (malformed) ext2<to273b/to273b> ZDB-PUB-110110-31
- gper1 (G protein-coupled estrogen receptor 1): (decreased area) gper1<ulg080/ulg080> (AB) ZDB-PUB-240820-6
- sox9a (SRY-box transcription factor 9a): (decreased size) sox9a<hi1134Tg> ZDB-PUB-050209-1
- plcb3 (phospholipase C, beta 3 (phosphatidylinositol-specific)): (size) plcb3<tg203e/tg203e> ZDB-PUB-030304-18; (increased size) plcb3<tg203e/tg203e> ZDB-PUB-030304-18; (size) plcb3<th210/th210> (AB) ZDB-PUB-070210-22; 6 more
- notch2 (notch receptor 2): (curved) WT + MO1-notch2 ZDB-PUB-100504-15; (decreased width) WT + MO1-notch2 ZDB-PUB-100504-15
- chd7 (chromodomain helicase DNA binding protein 7): (bone mineralization decreased process quality) chd7<iaf17/iaf17> ZDB-PUB-240314-5
- brpf1 (bromodomain and PHD finger containing, 1): (decreased size) brpf1<t20002/t20002> ZDB-PUB-080515-4; (aplastic) brpf1<t20002/t20002> ZDB-PUB-080515-4
- atp2b1a (ATPase plasma membrane Ca2+ transporting 1a): (decreased size) zf131Tg + MO2-atp2b1a ZDB-PUB-130207-7; (shape) zf131Tg + MO2-atp2b1a ZDB-PUB-130207-7; (bone mineralization decreased area) zf131Tg + MO2-atp2b1a ZDB-PUB-130207-7
- unm_t30356: (decreased thickness) unm_t30356<t30356> (TU) ZDB-PUB-060606-1
- clcn7 (Cl-/H+ antiporter 7): (absent) AB + MO1-clcn7 ZDB-PUB-190315-5
- ccn2a (cellular communication network factor 2a): (morphology) AB + MO4-ccn2a ZDB-PUB-241018-11
- panx3 (pannexin 3): (decreased distribution) WT + MO1-panx3 + MO4-tp53 ZDB-PUB-150718-4; (intramembranous ossification decreased process quality) WT + MO1-panx3 + MO4-tp53 ZDB-PUB-150718-4
- acvr2ba (activin A receptor type 2Ba): (shape) WT + MO1-acvr2ba ZDB-PUB-050701-3; (decreased size) WT + MO1-acvr2ba ZDB-PUB-050701-3
- stat3 (signal transducer and activator of transcription 3 (acute-phase response factor)): (bone development decreased occurrence) stat3<mdu35/mdu35> ZDB-PUB-240111-21
- ids (iduronate 2-sulfatase): (decreased amount) ids<ia200/ia200> ZDB-PUB-190223-15
- emx2 (empty spiracles homeobox 2): (aplastic/hypoplastic) emx2<el586/el586> ZDB-PUB-170715-7; (decreased size) emx2<el586/el586> ZDB-PUB-170715-7
- uxs1 (UDP-glucuronate decarboxylase 1): (decreased size) uxs1<w60/w60> ZDB-PUB-100317-28
- prdm16 (PR domain containing 16): (bone mineralization decreased occurrence) prdm16<co1006/co1006> ZDB-PUB-200212-13; (decreased size) prdm16<co1006/co1006> ZDB-PUB-200212-13
- cyp26b1 (cytochrome P450 family 26 subfamily B member 1): (increased size) WT + MO5-cyp26b1 ZDB-PUB-081022-35; (increased size) cyp26b1<ti230g/ti230g> ZDB-PUB-081022-35
- polr1c (RNA polymerase I and III subunit C): (hypoplastic) polr1c<hi1124Tg/hi1124Tg> ZDB-PUB-160725-1
- edn1 (endothelin 1): (size) edn1<tf216b/tf216b> ZDB-PUB-030304-18; (decreased size) WT + MO1-edn1 ZDB-PUB-030304-18; (shape) WT + MO1-edn1 ZDB-PUB-100223-53; 9 more
- unm_t30354: (decreased thickness) unm_t30354<t30354> (TU) ZDB-PUB-060606-1
- jag1b (jagged canonical Notch ligand 1b): (decreased size) jag1b<b1105/b1105> ZDB-PUB-221230-3; (decreased size) jag1b<b1105/b1105> ZDB-PUB-191204-12; (curved) jag1b<b1105/b1105> ZDB-PUB-100504-15; 1 more
- hes4 (hes family bHLH transcription factor 4): (shape) her9<co66/co66>; b1212Tg/b1212Tg ZDB-PUB-221230-3; (bone mineralization decreased process quality) her9<co66/co66> ZDB-PUB-221230-3; (bone mineralization decreased process quality) her9<co66/co66>; b1212Tg/b1212Tg ZDB-PUB-221230-3; 1 more
- hamp (hepcidin antimicrobial peptide): (bone mineralization decreased occurrence) WT + MO1-hamp ZDB-PUB-160529-8
- sbds (SBDS ribosome maturation factor): (shape) WT + MO4-sbds ZDB-PUB-120809-10; (decreased thickness) WT + MO4-sbds ZDB-PUB-120809-10
- lrp5 (low density lipoprotein receptor-related protein 5): (bone mineralization decreased process quality) lrp5<biu102/biu102> (AB) ZDB-PUB-220921-10
- shox (shox homeobox): (bone mineralization decreased process quality) WT + MO1-shox ZDB-PUB-141209-13
- fgf8a (fibroblast growth factor 8a): (bone mineralization decreased occurrence) fgf8a<ti282a/ti282a> ZDB-PUB-190902-20; (bone mineralization decreased occurrence) fgf8a<ti282a/+> ZDB-PUB-190902-20; (malformed) fgf8a<ti282a/+> ZDB-PUB-070504-11; 1 more
- gdf11 (growth differentiation factor 11): (decreased area) gdf11<b1407/b1407> ZDB-PUB-210612-1; (shape) gdf11<b1407/b1407> ZDB-PUB-210612-1; (decreased area) gdf11<b1408/b1408> ZDB-PUB-210612-1; 3 more
- acvr2aa (activin A receptor type 2Aa): (decreased size) WT + MO1-acvr2aa ZDB-PUB-050701-3; (shape) WT + MO1-acvr2aa ZDB-PUB-050701-3
- ptch1 (patched 1): (malformed) ptch1<tj222/tj222>; b1212Tg ZDB-PUB-120529-44; (postero-ventral margin increased length) ptch1<tj222/tj222>; b1212Tg ZDB-PUB-120529-44
- rmrp: (intramembranous ossification delayed) rmrp<zf3563/zf3563> ZDB-PUB-190627-12; (bone mineralization involved in bone maturation decreased process quality) rmrp<zf3563/zf3563> ZDB-PUB-190627-12
- furina (furin, paired basic amino acid cleaving enzyme a): (size) furina<tg419/tg419> ZDB-PUB-030304-18; (shape) furina<tg419/tg419> ZDB-PUB-060517-6; (increased size) furina<tg419/tg419> ZDB-PUB-030304-18; 2 more
- mecom (MDS1 and EVI1 complex locus): (bone mineralization decreased occurrence) mecom<co1005/co1005> ZDB-PUB-200212-13; (decreased size) mecom<co1005/co1005> ZDB-PUB-200212-13
- rnf2 (ring finger protein 2): (poorly ossified) rnf2<ibl31/ibl31> ZDB-PUB-130927-13; (poorly ossified) rnf2<ibl30/ibl30> ZDB-PUB-130927-13
- kat2a (lysine acetyltransferase 2A): (decreased amount) kat2a<co1007/co1007> (AB) ZDB-PUB-181115-3
- slc35b2 (solute carrier family 35 member B2): (decreased size) slc35b2<to216z/to216z> ZDB-PUB-110110-31; (malformed) slc35b2<to216z/to216z> ZDB-PUB-110110-31
- fosab (Fos proto-oncogene, AP-1 transcription factor subunit b): (decreased size) WT + CRISPR1-fosab + CRISPR2-fosab ZDB-PUB-230904-62; (decreased size) WT + MO2-fosab ZDB-PUB-230904-62
- unm_t30462: (decreased thickness) unm_t30462<t30462> (TU) ZDB-PUB-060606-1
- sox9b (SRY-box transcription factor 9b): (decreased size) WT + MO2-sox9b + MO3-sox9b ZDB-PUB-050209-1
- gnptab (N-acetylglucosamine-1-phosphate transferase subunits alpha and beta): (decreased amount) WT + MO1-gnptab ZDB-PUB-150926-4
- unm_t30363: (decreased size) unm_t30363<t30363> (TU) ZDB-PUB-060606-1
- tgfb3 (transforming growth factor, beta 3): (ossified) SING + MO1-tgfb3 + MO2-tgfb3 ZDB-PUB-100427-5; (osteoblast poorly differentiated) SING + MO1-tgfb3 + MO2-tgfb3 ZDB-PUB-100427-5
- rspo2 (R-spondin 2): (decreased size) rspo2<js201/js201> ZDB-PUB-141203-53; (decreased size) rspo2<js202/js202> ZDB-PUB-141203-53
- kat2b (lysine acetyltransferase 2B): (decreased amount) kat2b<co1008/co1008> (AB) ZDB-PUB-181115-3
- gba1 (glucosylceramidase beta 1): (decreased volume) WT + MO2-gba1 ZDB-PUB-141019-3; (decreased volume) gba1<sa1621/sa1621> ZDB-PUB-141019-3; (bone mineralization decreased occurrence) gba1<sa1621/sa1621> ZDB-PUB-141019-3; 1 more
- sp7 (Sp7 transcription factor): (decreased size) sp7<hu2790/hu2790> ZDB-PUB-160320-10; (poorly ossified) sp7<hu2790/hu2790> ZDB-PUB-160320-10
- grem2b (gremlin 2, DAN family BMP antagonist b): (malformed) WT + MO1-grem2b ZDB-PUB-111114-10
- cfdp1 (chromatin remodeling protein CFDP1): (bone mineralization decreased process quality) AB + MO1-cfdp1 ZDB-PUB-171107-6
- rfc5 (replication factor C (activator 1) 5): (morphology) rfc5<ck171a/ck171a> ZDB-PUB-241008-4
- polr1d (RNA polymerase I and III subunit D): (hypoplastic) polr1d<hi2393Tg/hi2393Tg> ZDB-PUB-160725-1

Identifier: ZFA:0000250
Synonyms: opercles
Parent terms: is a dermal bone; part of opercular flap; part of dermatocranium; part of dorsal hyoid arch
